# Carpenter syndrome 1

Organism: Homo sapiens
Source: Rat Genome Database disease ontology annotations
Evidence codes: IAGP association of genotype and phenotype; ISS sequence or structural similarity

A Carpenter syndrome that has material basis in homozygous mutation in the RAB23 gene on chromosome 6p11.

Genes annotated directly (2):
- BAG2 (BAG cochaperone 2): IAGP from ClinVar
- RAB23 (RAB23, member RAS oncogene family): IAGP from ClinVar; IAGP from OMIM; IAGP from ClinVar PMID:17503333; 6 more

Identifier: DOID:0061098
Synonyms: CRPT1; RAB23-RELATED CARPENTER SYNDROME
Parent terms: is a autosomal recessive disease; is a Carpenter syndrome
